Set: Secondary hypothyroidism
Species: Homo sapiens
Database: Enrichr library DisGeNET
Set type: genes associated with a disease
Resource: https://www.disgenet.org

Genes (23):
SLC30A10, TSHB, BRAF, GLI3, PROP1, PRL, TRHR, GLI2, SOX3, LHX3, CDH23, LHX4, AIP, MEN1, LEPR, CTNNB1, LEP, HESX1, POU1F1, OTX2, GH1, TNF, ARNT2
